Organism: Gallus gallus
Source: Gene Ontology annotations
Aspect: molecular function
Evidence codes: IBA biological aspect of ancestor; IEA electronic annotation

Genes annotated directly (1):
- GLYCTK: enables, IEA; IBA

GO term: glycerate kinase activity
Catalysis of the reaction: D-glycerate + ATP = 3-phospho-D-glycerate + ADP + 2 H+.
Identifier: GO:0008887
Parent terms: is a kinase activity; is a phosphotransferase activity, alcohol group as acceptor
